Gene list: TG(18:0/20:5(5Z,8Z,11Z,14Z,17Z)/14:1(9Z))
Species: Homo sapiens
Database: Harmonizome dataset HMDB Metabolites of Enzymes
Link: http://www.hmdb.ca/metabolites/HMDB45374
Set type: metabolite
Association: protein-metabolite associations by manual literature curation
Measurement: association by literature curation

Genes (34):
APOA1, APOA4, APOA5, APOB, APOC3, APOE, CD36, CEL, CES1, CETP, CPT1A, CPT1B, CPT2, DGAT1, DGAT2, LIPA, LIPC, LIPE, LIPF, LIPG, LPL, MGLL, MOGAT1, MOGAT2, MOGAT3,
MTTP, P4HB, PLB1, PNLIP, PNLIPRP1, PNLIPRP2, PNPLA3, PNPLA4, SLC27A1
